Life stage: 375 min post first-cleavage Ce
Species: Caenorhabditis elegans
Database: WormBase development annotations
Description: The time period encompassing the 375th minute post first cleavage at 20 Centigrade with respect to Sulston's lineage tree.
Identifier: WBls:0000486
Parent terms: is a occurrent; is a C. elegans life stage occurring during bean embryo; part of bean embryo Ce

Genes expressed at this stage: WBPaper00040986 (56):
ttx-3, fkh-4, ceh-6, tps-2, mnm-2, egl-27, C50F7.5, lin-26, cdc-5L, ceh-43, lsy-27, madf-10, swsn-7, nhr-25, nhr-68, pgp-3, sup-37, die-1, R144.3, nhr-69, cnd-1, nhr-49, dsl-1, saeg-2, myrf-2,
alr-1, glp-1, ama-1, C25D7.10, zip-8, pha-4, ges-1, ceh-16, F21D5.9, rad-54.L2, lin-39, elt-1, moe-3, rbm-26, nhr-23, ceh-21, gadr-1, nfyb-1, unc-130, elt-6, sdz-28, cep-1, mab-5, dhhc-10, eor-1,
pal-1, attf-4, ceh-41, tbx-8, egl-5, nhr-171
